Organism: Sus scrofa
Source: Gene Ontology annotations
Aspect: biological process
Evidence codes: IBA biological aspect of ancestor; IEA electronic annotation; ISS sequence or structural similarity

Genes annotated directly (3):
- CCR6 (C-C motif chemokine receptor 6): involved in, IEA
- DEFB4A (defensin, beta 1): involved in, ISS
- IQCF1 (IQ motif containing F1): involved in, IBA; IEA

GO term: positive regulation of flagellated sperm motility involved in capacitation
The process in which the controlled movement of a flagellated sperm cell is initiated as part of the process required for flagellated sperm to reach fertilization competence.
Identifier: GO:0060474
Parent terms: is a reproductive process; is a positive regulation of flagellated sperm motility; part of sperm capacitation
